Organism: Candida albicans SC5314
Source: Gene Ontology annotations
Aspect: molecular function
Evidence codes: IBA biological aspect of ancestor; IDA direct assay; IEA electronic annotation; IGI genetic interaction; ISS sequence or structural similarity

Genes annotated directly (5):
- CAALFM_C305550CA (uncharacterized protein): enables, IEA; IBA
- CYP1 (peptidylprolyl isomerase): enables, IDA PMID:2269432; IBA
- CYP5 (peptidylprolyl isomerase family protein): enables, IEA; IBA
- ESS1 (peptidylprolyl isomerase): enables, IGI with SGD:S000003778 PMID:11805043; IDA PMID:15835905; ISS PMID:11805043; IBA
- RBP1 (peptidylprolyl isomerase): enables, IGI with SGD:S000004369 PMID:1563628; IBA

Genes annotated directly: enables, IBA (7):
CAALFM_C300950CA CPR6 CAALFM_C113260WA CAALFM_C103790CA CPR3 CAALFM_C303830WA RRD1

GO term: peptidyl-prolyl cis-trans isomerase activity
Catalysis of the reaction: peptidyl-proline (omega=180) = peptidyl-proline (omega=0).
Identifier: GO:0003755
Synonyms: cis-trans proline isomerase activity
Parent terms: is a cis-trans isomerase activity; is a catalytic activity, acting on a protein
